Relations of Homo sapiens IPO9 in MSigDB transcription factor motif sets, through Pathway Commons

IPO9 has its expression controlled by E2F1; LEF1; NRF1; SP1; TFDP1.